# mmu-miR-467d-5p

Organism: Mus musculus
Source: RegNetwork

Targets (171):
Sptbn1, Skida1, Jakmip1, Mtmr4, Rab11fip4, Senp1, Rsrc1, Uchl5, Fam3c, Zbtb18, Ncoa3, Tsnax, Rbbp6, Slc33a1, Itga1, Cd200r1, Harbi1, Filip1l, Hif1an, Lefty1, Krt71, A930018P22Rik, Sox3, Sumf1, Gabrp,
Zfhx4, Insc, Hycc1, Ppp1cb, Nup35, Tcerg1, Arx, Ncoa7, Ankrd22, Epc1, Atp1b1, Zfyve26, Ptprk, Dnajc2, Cadps, Unc5a, Magea10, Svep1, Lep, Slitrk5, Acsl4, Arhgap24, Rab21, Pknox1, Erbin,
Lyg1, Scpep1, Emsy, Rtn1, Mab21l1, Mettl3, Hcst, Gria4, Kcnd2, Pde6d, Mmab, Ube3a, Sp8, Hmbox1, Hlx, Col22a1, Gpc4, Rit1, Atoh1, Nin, Ldaf1, E2f7, Fxr1, Htra1, Rab5c,
Exoc1, AI314976, Cacna2d1, Ppil1, Smad6, Cd69, Znfx1, Arid4a, Bcl11b, Srek1ip1, Grxcr2, Abhd3, Slc41a1, Spdl1, Cep83, Txnip, Stam2, Xlr, Tmem35a, Fat4, Cux1, Tmcc1, Cfap58, Lamp2, Zfp580,
Hivep2, Med12l, Tasp1, Itgb4, Spopl, Fbxw11, Caprin2, Slc25a1, Elmo1, Nrdc, Rab12, Dcaf1, Dazap2, Terf2, Gabarap, Khdc4, Begain, Ywhaq, Tnfsf11, Foxf2, Pdcd5, Pla2g10, Fbxl17, Cyp46a1, Mfap3l,
Lrp2, Camk2n1, Actl6a, Polq, Apcdd1, Fam78a, Tnfsf8, Cstf2t, Sgip1, Blcap, Morf4l1, Pex11b, Hey2, Ifit3, Lrrc4c, Padi2, Mex3b, Pde5a, 4921517D22Rik, Brap, Gga1, Celf2, Stk3, Nedd4l, Cish,
Rasa2, Upp2, Snrk, Zfp148, Ndel1, Nfib, Cul1, Cgrrf1, Bloc1s5, Ikzf2, Slc35f3, Coq9, Boc, Vezt, Tanc2, Isx, Mbd1, Naa50, Slc22a15, Irf2bp2, Elf4
